# Peptidoglycan Biosynthesis iModulon

Organism: Mycobacterium tuberculosis H37Rv
Source: iModulonDB, dataset modulome
Method: independent component analysis of an RNA expression compendium
Expression variance explained: 2.90%

Member genes:
- ccdA (Rv0527): cytochrome C-type biogenesis protein CcdA [Post-translational modification, protein turnover,and chaperones]
- hisF (Rv1605): imidazole glycerol phosphate synthase subunit HisF [Amino acid transport and metabolism]
- murC (Rv2152c): UDP-N-acetylmuramate--alanine ligase [Cell wall/membrane/envelope biogenesis]
- era (Rv2364c): GTPase Era [Function unknown]
- Rv2365c: hypothetical protein [Nucleotide transport and metabolism]
- aroE (Rv2552c): shikimate 5-dehydrogenase [Amino acid transport and metabolism]
- Rv3422c: tRNA threonylcarbamoyladenosine biosynthesis protein [Function unknown]
- proZ (Rv3756c): glycine betaine/carnitine/choline/L-proline ABC transporter permease ProZ [Inorganic ion transport and metabolism]

Function: iModulon enriched with the Peptidoglycan biosyntehsis KEGG pathway
Category: Central Carbon
Overlap with the known regulon: precision 0%, recall 0%
